Liver and Intrahepatic Bile Duct Epithelial Neoplasm
Homo sapiens, DisGeNET, all sources

UMLS: C1333419
Class: Neoplastic Process

Score 0.1 to 0.3 (12):
ALDOB APOBEC1 CDKN1A COL1A1 NQO1 H2AX HSPA4 IL10 MET MTHFR TTPA KMT5C
